Organism: Homo sapiens
Source: Enrichr library DepMap CRISPR GeneDependency CellLines 2023
Set type: genes whose CRISPR knockout reduces the fitness of a cancer cell line
Resource: https://depmap.org/

Genes (263):
FIS1, TAF13, MRPL12, MBTD1, PNKP, ITGB5, COQ2, EIF5B, MRPL16, MBTPS2, MRPL13, LSM14A, BARD1, MRPL14, FANCM, KIF18B, YEATS2, PC, LAGE3, PCNX3, NAA35, UBE2S, AGAP2, AQP7, KATNB1,
UQCRQ, MTRF1L, STAMBP, MZT2A, GFM1, TRMT10C, GET1, SLC25A38, ALG10B, CA5A, RB1CC1, TUFM, DROSHA, CTRB2, INTS10, AKIRIN1, H2AC7, UNC50, AARS2, KCNJ9, MRPL50, LENG1, FAM229A, PPP6R3, MRPL24,
PNISR, RABL2A, SLC25A10, TUBB4B, CCDC12, VPS29, METTL1, NAF1, KRTAP5-3, VPS52, PDCL3, RASA4, PLEKHM1, TLN1, TOR2A, NDUFA13, GADD45GIP1, SCYL1, SDHAF2, INTS14, BAP1, CUL2, KRAS, MRPL48, WARS2,
UBIAD1, COX5B, IMMT, KRTAP5-1, HNRNPA0, RGP1, LACTB, PALB2, CCDC137, SDC1, INTS15, IMPDH2, PARS2, ATP5MG, DDX1, FARS2, POLR1G, ZNF236, OR6C6, NDUFA8, RANBP3, LENG8, NUP58, APC, NUDT16L1,
RCOR2, MIX23, NDUFB4, LLPH, RPP25L, MYG1, NASP, CHKA, HUS1, NDUFB8, COASY, NFE2L3, ZFR, DRAP1, POLR3D, PRPF39, RAD23A, MARCHF9, RRAGA, INS, FAAP100, CHTF8, ERAL1, STARD7, COXFA4,
WDR73, TIMM8A, TPRKB, RNF168, USE1, NISCH, MRPS9, PYURF, DHX30, H3-3B, CSH2, POM121, NDE1, DIP2B, H3C4, SETDB1, CYC1, NFYA, GOLGA8R, LIMD2, CACNB3, STRIP1, HAPLN2, RPRD1B, SLC25A28,
SCNM1, UBAP2L, RHBDF1, CLK2, CAMLG, DPY30, MED10, FBLIM1, CYB561D1, ICE2, CTAGE9, ZNF91, KIF14, CDK6, PTOV1, CTBP2, HNF1B, TSC22D2, TADA2A, ITM2B, HECTD1, C17orf58, RBM10, DLST, COIL,
LTB4R2, ATP5ME, HOXD13, METTL17, UTP14A, FAM50A, MRPL23, GJA3, CDC25A, TBC1D10B, FERMT2, COX11, VPS54, IGLON5, RELA, POGZ, MRPS31, MSL1, HSD17B12, NDUFA1, SIGLEC11, NSMCE2, TRIM43, EPC2, VPS45,
ARHGAP11A, NSUN4, ATP23, SERF2, MRPL2, SNAP29, RSRC2, INTS13, LRRC37B, BRCA1, MRPL9, COG6, ISYNA1, NSMCE1, KLF16, GOLGA6B, MRPL44, BRI3, LAMTOR4, UQCC3, RHOA, MDM2, MRM2, DNAJA1, ADSS2,
TACC3, ALX3, MT2A, MRPS25, TMSB10, YPEL1, IL36A, OR1E2, RNF40, CCDC74B, IDH3A, RRP36, NDUFS2, PSTK, MRPS35, NDUFA6, UBA6, MRPS30, C1QTNF4, NME2, PRCC, SAP130, KRT33A, SPTSSA, PPA2,
PIK3CA, MT1X, EPOP, MRPS28, COG4, MRPL58, FAM185A, TAF1D, PRRC2A, GLRX5, C2orf68, UBR5, TUBE1

Gene list: HT144 SKIN FV3
